microRNA set: SLC6A19
Species: Homo sapiens
Database: miEAA, miRTarBase mature

microRNAs (1):
hsa-miR-148b-3p
